# abnormal autophagosome formation

Organism: Mus musculus
Source: Mouse Genome Informatics, Mammalian Phenotype annotations of single-gene genotypes

any anomaly in the formation of a double membrane-bounded structure, the autophagosome, that occurs when a specialized membrane sac, called the isolation membrane, starts to enclose a portion of the cytoplasm

Genes whose perturbation gives this phenotype (8):
- Atg3 (autophagy related 3): Atg3<tm1Kmts>/Atg3<+> PMID:18768753
- Gbf1 (golgi-specific brefeldin A-resistance factor 1): Gbf1<em1Xzha>/Gbf1<+> PMID:39110251
- Atg16l1 (autophagy related 16 like 1): Atg16l1<tm1Aki>/Atg16l1<tm1Aki> PMID:18849965
- BC004004 (cDNA sequence BC004004): BC004004<em1Nju>/BC004004<em1Nju> PMID:35820707
- Atg9a (autophagy related 9A): Atg9a<tm1Aki>/Atg9a<tm1Aki> PMID:19926846
- Nrbf2 (nuclear receptor binding factor 2): Nrbf2<Gt(Ayu21-W143)Imeg>/Nrbf2<Gt(Ayu21-W143)Imeg> PMID:24849286
- Map1s (microtubule-associated protein 1S): Map1s<tm1.1Lliu>/Map1s<tm1.1Lliu> PMID:21262964
- Whamm (WAS protein homolog associated with actin, golgi membranes and microtubules): Whamm<tm1b(KOMP)Wtsi>/Whamm<tm1b(KOMP)Wtsi> PMID:38598293

Identifier: MP:0030939
Synonyms: abnormal autophagic vacuole assembly; abnormal autophagic vacuole formation; abnormal autophagosome assembly; abnormal autophagosome biosynthesis
Parent terms: is a abnormal autophagy
